Wnt signaling pathway
Bos taurus, Gene Ontology annotations

The series of molecular signals initiated by binding of a Wnt protein to a frizzled family receptor on the surface of a target cell and ending with a change in cell state.

Identifier: GO:0016055
Synonyms: frizzled signaling pathway; frizzled signalling pathway; Wg signaling pathway; Wg signalling pathway; Wingless signaling pathway; Wingless signalling pathway
Parent terms: is a cell surface receptor signaling pathway
Child terms with annotated genes: non-canonical Wnt signaling pathway (18); canonical Wnt signaling pathway (55)
Aspect: biological process
Evidence codes: IBA biological aspect of ancestor; IEA electronic annotation; IMP mutant phenotype; ISS sequence or structural similarity

Genes annotated directly (4):
- SFRP1 (secreted frizzled related protein 1): involved in, IMP PMID:18156211; IEA
- WNT5A (Wnt family member 5A): involved in, IEA; ISS
- KLHL12 (kelch like family member 12): involved in, ISS; IEA
- STRN (striatin): involved in, IBA; IEA

Genes annotated directly: involved in, IEA (55):
- APC (APC regulator of WNT signaling pathway)
- APC2 (APC regulator of WNT signaling pathway 2)
- ARL6 (ADP ribosylation factor like GTPase 6)
- C17H12orf43 (chromosome 17 C12orf43 homolog)
- CELSR2 (cadherin EGF LAG seven-pass G-type receptor 2)
- CPE (carboxypeptidase E)
- DIXDC1 (DIX domain containing 1)
- DRAXIN (dorsal inhibitory axon guidance protein)
- DVL1 (dishevelled segment polarity protein 1)
- DVL2 (dishevelled segment polarity protein 2)
- DVL3 (dishevelled segment polarity protein 3)
- FZD1 (frizzled class receptor 1)
- FZD2 (frizzled class receptor 2)
- FZD4 (frizzled class receptor 4)
- FZD7 (frizzled class receptor 7)
- GPC4 (glypican 4)
- GSK3B (glycogen synthase kinase 3 beta)
- KREMEN1 (kringle containing transmembrane protein 1)
- KREMEN2 (kringle containing transmembrane protein 2)
- LEF1 (lymphoid enhancer binding factor 1)
- LRP5 (LDL receptor related protein 5)
- LRP6 (LDL receptor related protein 6)
- MIR224 (microRNA mir-224)
- MIR32 (microRNA mir-32)
- NDP (norrin cystine knot growth factor NDP)
- NKD1 (NKD inhibitor of WNT signaling pathway 1)
- NKD2 (NKD inhibitor of WNT signaling pathway 2)
- NXN (nucleoredoxin)
- PKD1 (polycystin 1, transient receptor potential channel interacting)
- PRICKLE1 (prickle planar cell polarity protein 1)
- RNF146 (ring finger protein 146)
- RNF146A
- TAX1BP3 (Tax1 binding protein 3)
- TCF7 (transcription factor 7)
- TCF7L1 (transcription factor 7 like 1)
- TCF7L2 (transcription factor 7 like 2)
- WLS (Wnt ligand secretion mediator)
- WNT1 (Wnt family member 1)
- WNT10A (Wnt family member 10A)
- WNT10B (Wnt family member 10B)
- WNT11 (Wnt family member 11)
- WNT16 (Wnt family member 16)
- WNT2 (Wnt family member 2)
- WNT2B (Wnt family member 2B)
- WNT3 (Wnt family member 3)
- WNT3A (Wnt family member 3A)
- WNT4 (Wnt family member 4)
- WNT5B (Wnt family member 5B)
- WNT6 (Wnt family member 6)
- WNT7A (Wnt family member 7A)
- WNT7B (Wnt family member 7B)
- WNT8A (Wnt family member 8A)
- WNT8B (Wnt family member 8B)
- WNT9A (Wnt family member 9A)
- WNT9B (Wnt family member 9B)

Complexes and other annotated entities (2):
- Bta-Mir-224_pre stem-loop: involved in, IEA
- Bta-Mir-32_pre stem-loop: involved in, IEA

Further genes annotated to more specific terms (29):
- MYOC (myocilin)
- RECK (reversion inducing cysteine rich protein with kazal motifs)
- FZD9 (frizzled class receptor 9)
- FRZB (frizzled related protein)
- FZD10 (frizzled class receptor 10)
- VANGL2 (VANGL planar cell polarity protein 2)
- FZD5 (frizzled class receptor 5)
- SFRP5 (secreted frizzled related protein 5)
- SNAI1 (snail family transcriptional repressor 1)
- CTNNBIP1 (catenin beta interacting protein 1)
- SIAH2 (siah E3 ubiquitin protein ligase 2)
- EDNRB (endothelin receptor type B)
- CTNNB1 (catenin beta 1)
- FZD6 (frizzled class receptor 6)
- KLF4 (KLF transcription factor 4)
- BCL9L (BCL9 like)
- RAC1 (Rac family small GTPase 1)
- BCL9 (BCL9 transcription coactivator)
- RYK (receptor like tyrosine kinase)
- GATA3 (GATA binding protein 3)
- EDNRA (endothelin receptor type A)
- EP300 (E1A binding protein p300)
- SMAD7 (SMAD family member 7)
- A0AAF6ZDH4
- FRAT1 (FRAT regulator of WNT signaling pathway 1)
- FZD8 (frizzled class receptor 8)
- AXIN2 (axin 2)
- EDN1 (endothelin 1)
- JUP (junction plakoglobin)
